microRNA set: negative regulation of tyrosine phosphorylation of STAT protein (GO:0042532)
Species: Homo sapiens
Database: miEAA, GO Annotations mature

microRNAs (3):
- hsa-let-7e-5p
- hsa-miR-125a-5p
- hsa-miR-146a-5p
